GeneRIF Biological Term Annotations
Organism: Homo sapiens
Source: Harmonizome
Statements describing functions of genes distilled from biomedical publications

cellsurinary: ADIPOQ, CCL2
proteindegradative: BCR, CBL, CRKL, GRB2
cancergrowth: ESR1, ESR2
factorhbegf: ADAM12, HBEGF
leftcf: LEF1, MYC, TGFB1
factoryb: MIR485, NFYB, TOP2A
lineagespecification: FOXA1, IFNB1
replicationtnfrsf6brs4809330a: TNFRSF14, TNFRSF6B
factorbactivated: CXCL5, FGF2, PDGFB
tip150eb1: KAT2B, MAPRE1, MTUS2
tumormetastasis: JUP, SPP1, TP53
repairxpd: CYP1A1, ERCC2, GSTM1, GSTP1, GSTT1
calcificationrelated: BMP2, RUNX2, SP7
ivficsi: AZF1, H19, HLA-G, MEST, PAPPA
transaldolase: TALDO1, TPI1, ZNF143
membranetargeting: APBB1IP, RAP1A, SLC4A4, TRPC4
tip49: SNU13, NOP56, NOP58, RAD51, RUVBL1, RUVBL2
differentiationgene: CGA, EP300, TSHR
ivs82ag: CYP4V2, FANCG
carbamoyl: CPS1, OGG1, POLB, RAD9A
factorbetainduced: APP, CTCF, IL2, IL21, TGFB1
deathrelated: BNIP3, DAPK3
productionaccumulation: APP, IL1B
proteinarginine: ASH2L, HNRNPK, PRMT1, RPS10, SRC
bindingprotein: ELK1, PTK2
apoptosismesc: MAPK1, TNFRSF10B
ivs1: CFH, CYP17A1, HBB, KLF6, SOAT2, VHL
ivs13: B3GALNT1, FLNA, MC1R
cancervby: MIR338, NRP1
calcificationassociated: EPB41L4A-AS1, TNFRSF11B, TNFSF10, TNFSF11
